# fetus (part 1 of 2)

Organism: Homo sapiens
Source: Harmonizome dataset TISSUES Text-mining Tissue Protein Expression Evidence Scores
Set type: tissue
Association: protein-tissue associations from automated text-mining of biomedical literature
Measurement: association by text-mining

An unborn or unhatched vertebrate especially after attaining the basic structural plan of its kind; specifically: a developing human from usually three months after conception to birth. (BRENDA Tissue and Enzyme Source Ontology, BTO_0000449)

Genes (3744):
CSH2, CSH1, AFP, INS, PAPPA, PGF, SERPINH1, IGF1, FLT1, ALPG, ALPP, ALPL, HLA-G, POMC, IGF2, HSD11B2, VEGFA, LEP, HSD3B1, RHD, IGFBP1, FN1, FGF2, ALB, TNF,
LGALS1, RHCE, CD34, IL1B, LNPEP, PSG9, CRH, NOS3, INSR, MMP9, GCM1, F3, ICAM1, MMP2, HPGD, ASCL2, IL6, CYP19A1, PLG, LGALS13, PRL, ERVFRD-1, VWF, VCAM1, KDR,
HBA1, TF, ERVW-1, HBA2, PTGS2, SRY, ABCG2, SELE, PHLDA2, HSD17B1P1, HSD11B1, GNRH1, ELAVL3, F2R, TGFB1, STS, REN, SOD2, EDN1, ERV3-1, SLC2A1, IGFBP3, GH1, GLS2, IGF2R,
FTH1, F8, CD44, KNG1, PLAC1, CDH5, AKT1, FTL, TFPI2, TFRC, ARSH, CASP3, FCGRT, RNASEH2A, CD79A, NANOG, DECR1, TIMP1, THY1, F2, COL18A1, HIF1A, CDKN1C, GPX1, FGF1,
NR3C1, HLA-C, PTGS1, ANG, F5, IDO1, PTHLH, CXCL8, TIMP2, GPX4, HSD17B6, DNAH8, GPX5, ANXA5, IL1A, CYP21A2, ESR1, HLA-A, GCG, MTHFR, CTBS, SLC38A2, PAPPA2, ACE, ESX1,
PLA2G1B, PLAU, INSL4, GSTA1, NPPA, SERPINA6, PCNA, LEPR, PTH, MGAM, GSTA2, IFI30, GSTA3, GSTA4, THBD, SERPINC1, STOX1, ADM, GH2, ACTG1, STAR, ACHE, NOTCH1, S100G, RNH1,
PGR, GJA1, PPARG, ENPEP, ACTB, GAPDH, IGFBP2, CD4, GLB1, ABCB1, SNRPN, CAT, FST, AGT, TP53, KRT18, HLA-B, IFNA1, SULT2A1, AVP, ADAM12, ACP3, PAEP, PLAT, SERPINB2,
SOX2, SRPX2, NES, CDH1, SEBOX, TFPI, G6PC1, ANGPT1, TH, PSG8, BAX, CYP2B6, FGR, SST, ANXA2, TSPY3, KRT7, TSPY10, PEG10, GSTM2, MMP1, TLR4, DNTT, MCAM, CP,
SCARB1, CYP1A1, FOLR2, PEG3, KISS1, PIGF, MAOA, CD36, JUN, UCN, ANGPT2, SERPINE1, FOLR1, TSPO, OXTR, HSD17B1, FASLG, CSF2, SLC38A1, AR, TRPV6, EGFR, GUSB, HBG2, CD68,
IGF1R, GBA1, NCAM1, B2M, LAMB2, TRH, AKR1B1, CCL2, INHA, HLA-E, GHR, LPL, EDNRA, SFTPB, CALCA, FGF4, SCARB2, ENO2, TRIM21, IL10, CYP3A7, WDR20, TTR, ARSA, KISS1R,
TAP1, SLC13A4, G6PD, LAP3, CTSC, PSG1, GHRH, MNX1, DCN, FOS, MTOR, BCHE, HGF, UNK, CSF1R, CRHBP, LAMA2, CSN1S1, CALB1, PROS1, CYP27B1, HBE1, TIMP3, PTER, GOT2,
CD9, DHCR7, CGB8, CGB3, F7, DMD, CRP, HMOX1, PROK1, SLC22A11, FMR1, HAND1, TXN, HBB, ANPEP, MMP14, FGFR2, SLC2A3, GRB10, FLT4, GHRL, HPSE, DLK1, INSL3, CGB7,
CGB5, ST14, ANXA1, PDGFB, SLC22A9, OCLN, PYGL, DIO3, TAC1, TGFB2, SLC29A1, SULT1E1, ESRRB, AKR1C1, SLC29A2, AMELY, PYGB, SLC22A3, TJP1, F9, SLC1A5, PYGM, AMELX, NPY, PZP,
CALM2, FDX1, SRC, DLX4, COMT, CALM3, CALM1, CHAT, ITGB3, CSF1, PCDH12, SLC38A4, STAT3, HEXA, NAMPT, HSD17B2, ESAM, NR3C2, OLR1, TIE1, CXCL12, NT5E, GGT1, BMP4, SDF4,
ALPI, PPARA, ATR, AMH, EOLA2, DNMT3B, POU5F1, PSG3, CTSS, IL1RN, GPI, PSG6, LDLR, MMP8, TGFB3, PSG5, BGLAP, EOMES, CAV1, AHR, TCN2, FGFR1, HRAS, MAPK3, CRHR2,
SHH, EDN3, FSTL3, CDX2, MET, CTSB, PKM, DNMT1, PLIN2, TERT, MMP3, FGFR3, APOB, PTGFR, AGTR1, IL2, PRLR, PPIG, TNC, TLR2, CRHR1, HADHA, FLNB, PTGES, MAOB,
ESR2, HLCS, HBD, APOH, ITGB1, CASP8, HOXB5, ITGA2, GYPC, EPO, MIR210, S100B, GSTP1, TTPA, SELP, SMN2, CD55, ANXA3, TFAP2A, SLCO2B1, GFAP, HK1, SLC27A1, HEXB, POU5F1B,
GSR, TNFRSF1A, LOX, OCM2, APOA1, NGF, MME, GATA4, OCM, SERPINB1, ATP7A, SPP1, IL4, CHRFAM7A, P4HB, ENDOU, FUT4, DPP4, UGT1A4, SPINT1, GJB2, ABCC2, PKLR, SLC7A5, CREB1,
PLA2G4A, THBS1, TYMP, HTRA1, CSHL1, CAPN6, ACVR2A, COL7A1, SMN1, CNTN5, SERPINF2, HPX, GUCY2C, PRRC2A, CADM1, NPR1, AKR1C3, BDNF, CFTR, SLC3A2, WT1, HYAL2, ELANE, RXRA, CD46,
DSCR4, LAMB3, UGT1A1, CCN2, UGT1A5, LCT, GNRHR, GDF15, RETN, THPO, SULT2B1, TBXA2R, KITLG, OR4F29, PLAGL1, ATP2B1, AGO2, CTSD, ITGAM, MBP, BCL2, TG, SLC27A4, NLRP7, MIF,
PTPN11, IL3, HPR, SYP, ADA, SMAD2, CD19, GOT1, SERPIND1, PTN, TEF, HP, CUL7, NPS, MMP26, PTGIR, ABO, MCF2, TTC34, FBXW8, NR5A1, SPTB, ITGA4, LIG3, ODC1,
RLN2, GJB3, NCOA6, HBZ, CPM, NID1, COL4A3, AOC2, GALC, CRLF1, UGT1A7, GRP, CD59, NGFR, C5AR1, VDR, CTSL, GATA2, S100P, ASS1, JAG1, UGT1A10, CA2, IFNG, UGT1A8,
GAA, GNRH2, KNL1, UGT1A9, SLC26A4, TSBP1, MYOD1, PROM1, GC, VEGFC, PTGDS, SLC52A1, ITGAV, DSP, PTGIS, ZFY, FGF7, POR, HSPA4, IKBKG, MRPS7, MLX, JAM3, RBP4, PAX6,
IFNGR1, PARP1, UCP1, FLT3, NNAT, ACE2, SLC17A5, LYZ, EDNRB, PROKR1, HSD3B2, MAPK14, LIPG, KCNQ1, EZR, SOCS3, HBEGF, FCGR1A, B3GAT1, KRT19, SHBG, TRPV5, TNFRSF1B, CXCL10, GNPAT,
LBR, SCN2A, IDS, KRT8, PER1, SERPINA4, AQP3, EBAG9, LGALS3, MCM8, OTC, CCN1, AQP8, SERPINA7, ELN, SLC6A6, ENG, BLOC1S4, EDN2, SERPINA1, NAP1L5, SFTPC, NFKBIA, IRS1, TNFSF10,
COL2A1, IFNA2, M6PR, FGF10, PRDX5, BGN, SPARC, DLX3, TIMP4, GALT, NKX2-1, ITGA5, EPOR, LPA, ZNF331, SP1, COL1A2, VIP, TEAD3, TCF4, SLC22A20P, HEXD, UNG, SLC7A1, CCND1,
HTRA4, GPX3, BMP2, MBTPS1, PROCR, GAST, MMP7, AQP1, ID2, COL4A2, RARS1, CYP3A4, PSG2, COMMD1, CDH2, CD38, MPO, MFSD2A, JAK2, FPR1, IDUA, SPTA1, APOE, SELL, KAT5,
PSMC6, CST3, SLC6A2, EPAS1, GJB5, MANEA, SERPINB6, MAPK8, CDIPT, CBS, COL4A1, BCAT2, ANXA6, CASP9, CD209, CTNNA3, PIK3CG, ID1, TRO, ITGA6, TAT, MMP15, FBLN1, PAH, SLC16A2,
VCAN, CGA, OR10K1, TNNT2, CTSZ, TMEM67, EIF4EBP1, ADCY2, PDGFRB, ZIC2, SLC7A2, ITGA2B, TFAP2C, FKTN, AOC3, LGALS7, SMPD1, CTSA, EFL1, DEFB135, BCL2L1, DEFB134, GBE1, ABCC1, MKI67,
IGFBP5, MMUT, CD86, LILRB2, AQP9, BDKRB2, MAP2, TBX1, PNMT, TMEM216, SLC11A2, CYP24A1, LRP2, RUNX1, ARHGEF16, EIF2AK3, STAT1, ATP6V0A2, CYP1A2, PCLAF, RASA1, DNM2, NRP1, RB1, GDNF,
RUNX2, CCR5, UGT1A3, ABCC3, ITGA1, AGA, CYP2E1, SOX9, GPC3, ACP1, TOP1, H3-7, ACAN, S100A6, CFB, PRSS8, CD40, SDC2, MYOG, ENPP2, POU2F3, H3-3B, H3-3A, SLC2A4, HLA-F,
HCG4P11, HPGDS, RNASE1, CYP11A1, MTR, TFEB, PF4, PRNP, PDE5A, SLPI, FLVCR1, SLCO4A1, CLDN1, CDH11, CD163, PRDX6, BSG, RNASE8, MB, SLC30A1, GATA3, CYP11B1, SGSH, LAMC2, PGRMC1,
DYNC1I2, BCAT1, COLEC10, PHACTR2, TSKU, CCDC27, SH3BP5, DLL1, PPARD, GPR83, ZDBF2, KCMF1, LILRB1, CYP11B2, MPIG6B, OR2T33, LEUTX, FZD9, TBX3, DIO2, LIPK, ECE1, HSD17B3, PTPN3, PPT1,
SGCE, CHGA, MUC1, ISG15, PLET1, OSBPL5, SLC7A8, HLA-DQA2, RPS6, RBP1, AGTR2, FOXP3, MMP16, DBH, JUP, MAP2K1, GANAB, CCL3, HLA-DQA1, KLKB1, LYVE1, LDHA, EMG1, CD80, SLC2A2,
GJA5, PLA2G2A, APEH, OR2T10, TLR3, PTPRC, GCH1, LTF, PTGER4, LIFR, IFNB1, SDC1, SLC5A8, ITGAL, MOCS1, CLIC3, PDPN, ETS1, TBXAS1, NFE2, PDYN, NTN1, LRRC28, COL6A3, ADIPOR1,
CALCRL, ICAM2, XDH, PROX1, PCSK4, PKD1P6, BDKRB1, SOX15, ABCA1, HNF4A, IGSF3, GTF2E1, HIRA, PTGES3, CDKN2A, ACADVL, PEX10, MMP25, TBP, ARMC9, PSG4, RYBP, GSTM1, MIB1, TYR,
ADAMTS14, CXCR4, ZNF585A, ZNF585B, RET, IFT80, GHSR, SLC22A8, CKMT1B, TXNDC9, HGFAC, CNR1, CPD, MAGEA3, CYB5R3, BMP1, SLC10A6, GANC, CEBPB, PDGFRA, NPHS1, HOXB4, SCGB1A1, NRP2, ZFX,
THRSP, IDH2, NPPC, HSP90AA1, GNAS, ERBB2, FAH, CDC42, MLLT6, ABCB4, SLC40A1, MAPK1, PRIM1, PAOX, PPY, KLRC3, COL1A1, HLA-DRB1, RBFOX3, PKD1, CLTCL1, SLC35A2, OPRPN, CARMIL3, CALR,
RPGRIP1L, MDK, FZD10, SLC30A4, FASN, HYAL4, SMAD5, CYP17A1, EFNB2, MYOF, STK24, CEACAM1, HRG, SOX17, SERPINB5, NOS2, CD69, CSF3R, VPS26C, SERPINB9, CDKN1A, HEMK1, HPRT1, KRT14, SERPINA12,
SLC2A9, PI3, CALB2, NOX4, CDK4, HS6ST1, SLC27A3, RPS6KB1, MAGEA1, DNMT3A, CLDN7, SPR, CA5B, PREP, CFD, P2RY2, NOTCH2NLA, APPL1, CYTL1, SLCO1B1, MCM7, UGT1A6, LAMA5, NOTCH2, SLC67A1,
CDK2, NTS, CXCL1, NAGLU, BBS1, PRDX1, ELSPBP1, CMA1, EVC, C1S, PKD2, LVRN, SCNN1A, RASSF1, SOD3, CD5, CBLIF, HOXB7, CD33, TJP2, NOSTRIN, AHSG, BMP8B, PTPRD, PRDX2,
FBLIM1, CENPS, CD200, ADRB1, PTPN12, COL17A1, COL4A5, RARA, NAP1L4, SNRNP40, DDAH2, RAB3D, IL15, PSMA7, VCL, GSS, SPINT2, TRIM37, TNNI3, TLR8, PGRMC2, PFKFB3, CRIPTO, IGFBP6, EPHB4,
HAMP, ELF5, BIRC5, TLR6, HOXD3, FGD1, CLEC10A, F13A1, SLC10A4, CENPV, FABP4, AGER, ISM2, CDA, ENO1, VGLL1, PRRT3, H2AC20, GAGE10, SMG9, DHRS9, ADIPOR2, H2AC18, H2AC19, TBX15,
HDAC9, SLC5A3, NPAT, PRDX3, TREH, PGK1, CTCF, ITGA3, HOXA10, TGFBR1, GLRX, HES4, GCAT, DYSF, CKM, PAK2, DHFR, CD40LG, PC, PCOLCE2, TUBA1A, CX3CL1, HES2, RABIF, COL21A1,
RTCB, ACVR1C, KRT83, RPS4Y1, HS3ST3B1, EPB41, ANK1, DNMT3L, TLR1, BHMT, LDHC, MSTN, SDC4, CDK5RAP3, COL13A1, CSTA, NAGS, SLC6A4, SLC46A1, CYGB, POFUT3, UCN2, RELA, RXFP2, ATP6AP2,
L1CAM, CBR1, AFF2, MDH2, AANAT, SLC39A8, P2RY11, PPAN-P2RY11, KEL, HOXA13, HSF4, PDE9A, GJC1, FOXF1, BCO1, P2RY6, TSPAN13, RFTN2, FURIN, TMED2, PFAS, ASL, DBT, CYP1B1, DAZL,
RXFP1, ENGASE, ADRB2, S100A8, SERP2, MMD, ERP29, TGFBR2, C1QBP, LUM, SLC26A2, ISL1, SELENOH, ADAM19, FHL1, CCL5, CYB5A, DAG1, NAIP, PLIN1, VHL, NR2F2, CEP290, RO60, UTS2,
CLEC12A, PDE3A, C3, ZHX2, ERAP1, ZDHHC22, IRS2, RPS24, NDUFAB1, HNF1B, SLC6A7, KLRD1, ISM1, ACVRL1, SLC7A6, NCAPH, TGM1, STK26, TMEM150A, EGFL7, UCP2, TROAP, KLK1, CLEC4M, SLC22A10,
ADCYAP1, GALNS, CST4, DSPP, PRIM2, C3orf18, SLC5A5, COL6A2, MDH1, MMP28, SYCP3, ITGB4, LCK, PAX3, CHPF2, SREBF1, PRF1, CLDN4, CX3CR1, SLC16A10, ISG20, ZFPM2, CYSLTR2, CBL, CYP2F1,
MMP10, FGF5, PRG3, PVALB, JAM2, CLDN5, MYF5, DGCR2, ADM2, CDX4, SLC10A1, SLC22A2, MAS1, LHCGR, KLF10, IHH, SRGAP2, HSP90B1, RAC1, HOXB2, XAGE2, PROKR2, HSPD1, ETV4, PER2,
PRIMA1, SNHG12, TRIM43, SIX3, GCNT4, XIAP, UTRN, GATM, SLC28A2, EGR1, DHX34, KRT15, CD177, IL2RG, CTAG2, HMGB1, OR6B2, BMP7, PIDD1, ITGB2, WNT7B, NEFM, RNF130, NTF4, GPANK1,
FOLR3, NFE2L3, ZFYVE9, SLC2A6, UFD1, GALK1, STAB2, CD83, HEPH, PTPRB, CAPRIN2, NPPB, EED, HMGCR, CMAHP, AZU1, MIXL1, CCL23, SLC13A3, ICAM3, TSC2, URI1, SLCO2A1, AMIGO2, WNT3A,
PTCH1, RBP2, TYRO3, RAC3, PARK7, IGHJ6, TIGD5, XKR3, NTN4, OR10T2, CAPN5, NAT1, ZNF480, CPXM2, SFTPD, FGF22, PTEN, ABCB11, MECOM, SRRM1, ADAM10, SERPINE2, ERBB4, VBP1, GFM1,
ATL1, RBM12B, CIITA, RAI14, CYP2A6, CD82, PSG11, CYP26A1, FBN1, SLC23A1, SLC47A1, GZMB, ASB2, CTRL, RPSA, PLEKHF1, STRA6, ANXA8, TMED7, MC2R, ZNHIT2, SLCO1B3, MX1, KRT4, ALAD,
PER3, ARG2, GJB1, TEK, INSL6, AMBP, CHMP5, MKS1, BLVRA, WNT2B, GATA6, OSM, CXCR1, SLC3A1, SLC35A3, MGAT4C, IL11, APBB1, TPK1, SFMBT2, SLC24A3, RAMP1, MAP2K2, TPD52L1, SERPINB11,
ESD, PLA2G15, FGF3, TPBG, ISCU, PFKM, RBSN, FOXO4, HOXB6, INHBA, GGCT, HOXD4, PTGER2, SSB, CTNNB1, SMAD9, MMP13, WNT2, UBTF, IBSP, TPH1, NF1, ANGPTL4, VEGFB, ADORA2B,
CUEDC1, MIR17, IRF6, SLCO4C1, SIRT1, IFNAR2, GCK, KLF4, NOTCH4, ADAMTS1, CKMT1A, ROCK1, UCN3, AHCY, OR1J2, H2BC26, H2BC18, RSL1D1, E2F7, H2BC9, DDX11L8, H2BC5, CPE, UNC5B, HADH,
APLNR, IL36RN, GRB2, STARD7, PSMG2, SLC10A2, FCGR2B, GADD45A, NBAS, H2BC1, CYP2A13, CITED2, TCL1A, TES, ANXA4, ERICH1, C1R, ZNF74, GNLY, LDHB, SOX6, LTA, DIO1, SPRY4, BYSL,
PLEKHH1, CYBB, HSPE1, CKMT2, MORC4, DIRC1, YJU2B, ARNT, AGXT, YTHDF2, AIRE, FCN2, CCR3, CCL14, QDPR, GAD2, IVL, PLEC, H2BC7, H2BC4, NR0B1, GREM2, ERMAP, GLE1, NDP,
GCNT1, YAF2, NAGA, VAT1, CCN3, PRTN3, PHB2, S100A9, MTTP, ERN1, TOP3B, ANOS1, PGM3, PLEK, AMHR2, FLOT1, NREP, GJA10, ACP2, MRPL11, ALDH3A2, IL18, SHMT2, CDH3, WNT5A,
APCDD1, NOVA2, LBP, KAT14, TPO, SAA1, CHRNA4, ONECUT1, ID3, HSPA2, SPAG5, NCR3, RHO, ZNF597, MTNR1A, SLC16A4, SPRY1, BCL6, DKK1, CC2D2A, MYD88, BMI1, RAB18, SALL4, WARS1,
FBLN5, F11R, KRAS, TEAD2, TXNIP, GGT2P, CCNB1, H2AX, ACKR1, CECR2, CNTN2, MPP7, ACKR5, MEOX2, MAPT, PRKD2, EIF2S1, ILK, MYC, MBL2, HSDL1, A1BG, EEF1A1, PROC, PPIA,
IRAK3, PHLDB2, BMPR1A, TPI1, MMP11, KRT17, TMEFF1, PTS, QTMAN, IRF1, HSF1, PPP1R9A, GTF2H5, NAXE, CYP2C8, KRT40, ZSCAN31, AMD1, TLE3, PENK, TAGLN, SLCO1C1, ANGPT4, OR10R2, UMPS,
FLG, CGB1, MATN1, SLC28A1, CFAP74, DDX12P, ZC3H3, SLC16A3, HMGA2, EMCN, UBE2H, TAF13, SUOX, FOXO1, ENPP1, SMTN, BIRC6, CAMK2B, TMPRSS13, CAMSAP2, BACE1, CKB, RND3, SULT1C2, FRAS1,
COL11A2P1, ELP1, PCK1, BCL6B, TTN, NTF3, FGF18, PPP1R13L, ACBD6, ADAMTSL3, CCL8, GDF9, NIPBL, PITRM1, MTBP, TNFRSF25, STRA8, CCL4, NUDT2, PXN, MAP1LC3B, LMAN1, JAG2, GORASP1, BMP5,
FGFR4, CXCL9, CXCR2, CXCL14, KLF2, TMED4, HOXC9, MUC15, DNPEP, MALL, PARG, SLC7A7, ATAD3A, CYP4B1, THAP11, ESRRG, KLF5, ABCA12, TNFRSF14, LGALS14, CASP14, PCDH1, DDC, CSNK2B, CARD17P,
KL, ITLN1, SLC25A20, IL32, SGK1, NDUFS2, CYBA, ACVR1B, FADS2, TXNRD2, MDFIC, DDIT4, DDAH1, AOPEP, GATAD1, TEAD4, SAMSN1, CA3, POFUT4, NPTX2, TXNRD3, RAMP2, MPP1, AGPAT1, CUBN,
ST3GAL4, COL5A1, UBE2K, VIM, ZKSCAN7, ITGBL1, PARM1, VASH1, FLNA, DHH, P4HTM, MARCHF8, CYB5R5, RHOV, LOC102724852, AURKAIP1, CD63, C19orf33, XBP1, COL5A2, IARS1, SAG, PPIH, LPO, CR1,
DUSP9, UBL3, GSK3B, CEBPD, LARS1, TRPC3, FAT1, HMX2, EPHX1, CRIM1, IGFBP7, MTA3, ACTG2, HYI, ETS2, S100A12, RASGRP2, PSMD8, HEMGN, HES3, RAPGEF3, ATP5PF, F10, ASPA, ALDH5A1,
SLC23A2, DUT, BAG3, HNRNPAB, AFTPH, CSDE1, EMILIN1, LRRC4, SEPTIN2, DDX46, COPS6, SEPHS1, MAFG, HECTD1, PALLD, OPHN1, SAMD4A, CSTL1, LAIR2, REV3L, SEMA5A, CNN3, IL33R, WDFY1, FSD1,
KRT3, TNFSF15, TRAF2, PKNOX1, NFIA, PPP1R13B, PMM2, PYM1, RHOB, GPR132, BRMS1, GJA4, TLE2, BRMS1L, PTPA, TKFC, ENTPD2, AQP11, CDC123, GPER1, TAF7, PPP2R3C, KRTAP9-3, GCOM1, AAMP,
PTAFR, DNASE1, IFNGR2, PLA2G10, IL33, CEP43, EBF4, HNF4G, DEFB103A, NFKBIB, ABCF1, IL17F, PHF5A, NACA, TRERF1, AP4M1, CXADR, PITPNB, UBP1, HMGB3, GCDH, EIF3K, METAP2, CREG1, ETFDH,
CXCR5, APEX2, CREB3L1, PPME1, IFNA7, CHKB, MAEA, NUS1, DEFB103B, TMEM70, CDK10, MOAP1, PNMA1, COL8A1, NR2F6, NHLH1, TRIM22, SLC13A1, HJURP, IKBKB, IFNA6, SERPINA3, BECN1, NCOA3, SMAD3,
SEPTIN5, ZNF175, PIBF1, CCNF, PRCP, ITGA11, IL16, COL12A1, RRM2, NFYA, EIF3H, NQO1, CHST7, IL7, DNAJA4, PDLIM5, MARS2, THSD7A, CENPE, GPX7, MIB2, SMARCAD1, CCL13, RAB15, FPR2,
COL8A2, PDGFC, FRA10AC1, NFKBIE, NFIB, STK3, EFNA1, CHPT1, SLC25A5, HERC1, SLC29A3, PTPRN2, IFI6, IFI16, PDGFA, B3GALT5, LRRN1, POU2F1, TNFRSF9, UBA2, SLC26A3, SLC7A3, FUT7, TGIF1, CD27,
CSNK2A1, PCYT1B, HERPUD1, SYMPK, KLF6, KIF7, CDK6, IGSF5, PLPP1, DNM1, RPL29, YRDC, ABCG1, CASP4, DDOST, MT2A, BOK, KLRC1, CD3G, GMNN, NFYB, ROBO4, DHPS, XPA, LTBR,
CRYZ, GUCY1B2, GUCY1A2, NOG, CNTN4, EGLN3, SLC19A1, MIR4315-2, MIR4315-1, PPP2R3B, NR2C2, LSR, SLC15A4, FUT1, JAML, DUSP5, CCT7, CD58, DEFA1B, MED13, SELPLG, ATIC, IFNA10, CREM, MTF2
